Organism: Homo sapiens
Source: Harmonizome dataset DepMap CRISPR Gene Dependency
Set type: cell line
Association: gene-cell line associations by sensitivity of cell line to gene knockdown
Measurement: relative cell proliferation

Genes (572):
CDH3, DUSP6, SQOR, CDH5, LHX1, RLN3, ABTB3, IL1R1, UNC119B, FRMD4A, IRX3, AMER2, PYGO2, CMAS, ERN2, OTP, GORASP2, MAGEF1, RGS7BP, SDC3, ZNF551, UBQLN3, CDH26, PARP4, RANBP10,
GMEB2, KCTD13, LRATD2, GOLM2, GRM4, CFC1, LEO1, XPO6, PLOD3, PLCB1, GATM, CIB3, GLDN, C10orf67, SLC2A4RG, MET, TANK, ACE, SMARCA2, SEPTIN11, MGAT5, MMAB, CAMSAP2, COL6A3, ABCB11,
BPI, RAB22A, RAPGEFL1, SPPL2C, HDAC7, CREB1, CFAP100, HELZ2, DTD2, SLC30A10, DYNLT3, NSMAF, ACTN1, OSCAR, MIP, NGF, DCBLD2, GZMB, AICDA, TM6SF2, KHDRBS2, TRPC4, FLVCR1, WASHC5, FNDC9,
OTUD3, TPBG, GALK2, ZFAND2A, NPBWR1, KCNE2, GBP5, OR10T2, PRICKLE1, HSPB6, KIAA1191, TPM4, CEBPB, ATP12A, FGF9, RNF175, IRF9, ATP2A1, AHSP, FEM1C, KIF2A, PGPEP1, KRTAP1-4, WASHC4, GPR151,
FAM174C, C15orf62, NEUROG3, GZMK, HS3ST3B1, HSD11B1, DYDC1, LYRM2, SLC4A1, BTBD10, MGAT2, HOXB7, UGT3A2, TRAF6, ADO, MFRP, TMEM97, PRR23C, LDLR, SUV39H1, C20orf144, SQLE, AGFG2, CUBN, DUOXA2,
STAT2, KIF12, DKK1, OR10J5, SUSD4, CKAP2L, FYB2, SLC35A1, GAS2, NDUFAF5, FMR1NB, EHD4, TMCO5A, ARL4D, SAMHD1, RETNLB, SUSD2, FMNL1, ARID4B, MTR, SNX11, YAF2, HSPA6, SSC4D, MAN2C1,
SKOR1, LAMTOR5, MYO7B, ADRA2A, CFB, CCIN, ROCK1, RAB15, KIF27, CYP7A1, STUB1, ZNF208, TRIM55, B3GNT2, SREK1IP1, ZNF577, WSB2, NOCT, RPS6KA3, NDUFA3, RP1, GPR179, SRPK2, ANKLE1, PLA2G4F,
MCF2L, GAPVD1, DNAJC5, CCL5, TMEM158, PRELID3A, STRIP2, SSBP4, PPP1R37, MLIP, ZNF469, ABHD13, NIPSNAP1, SERPINA12, ASB7, SUGP2, EIF4EBP2, FBXO33, LIG3, SHC4, MYH7, ADA2, ADAMTS16, AMPD1, DCAF6,
NAAA, NUBPL, SLC35A2, NHLRC4, STK17A, LTK, NDRG4, NPW, PITPNM3, LIPH, MYO9B, CDON, ARHGAP22, KXD1, PTGR3, CNTNAP3B, EPS8L3, CDKL2, MTX3, PLEKHA7, ZGPAT, PRIMA1, GPR52, SOWAHA, SP3,
MBIP, COMMD8, STARD9, OR8G5, MFNG, NLRP10, COMMD3, TRIP12, LYG1, SELENON, NEK7, OR52E8, MERTK, KCNA10, THNSL2, PTPRG, SEPTIN2, PCDHGB1, SYNE3, PRR29, PSPC1, XKR8, SNX12, NRN1, ASPSCR1,
WNT8B, RNF149, RDH13, ANKRD13C, CMTM5, AP4S1, LIPT2, DLX2, SENP2, DCAF10, EPB41L2, ZBTB3, TENT5B, MYD88, ABHD8, LRRC17, COMMD7, INKA2, FAM204A, PFKFB1, ELL2, LRRC1, ACAD9, KRT7, OR14A16,
MTERF3, TRIM72, CBS, RBM41, ABHD1, UBR7, NSRP1, CFAP90, SEMA3D, EPHB1, SPZ1, HCRT, PHGDH, BCDIN3D, MGAT1, PODN, CLEC2A, DET1, GTF2IRD1, APC, ZNF513, ADGRG3, MYO15A, COP1, JKAMP,
MTUS1, GRB14, NRGN, AAK1, EDRF1, OS9, PCED1A, EGR2, UBXN4, RNF39, ANAPC7, RMND1, FASTKD5, TRIM21, SLC18A2, TBC1D22B, GABRA4, LDB1, ECSIT, DPYSL2, GAS7, CXCR5, GGTLC1, N4BP2, SORD,
FIBCD1, SOX18, FCN2, MTAP, RAB43, TM4SF18, TBX15, SPAG17, MYO3B, GATD3, ABHD10, OR1G1, RB1CC1, GGCX, SLC44A1, C3orf70, CXCL14, RRAD, MMP19, ZBTB21, PLA2G12B, SMARCAD1, NOXO1, DDX19A, CHMP4C,
ITPK1, SLC25A17, SPPL3, PFKL, IRAK2, DPPA2, ATP2C1, GLUD1, NFYA, LIG1, TIAM1, IL1RAP, SAXO1, TRIM29, PPP1R3D, P3H1, ZNF451, USF2, CEMIP2, OR6C6, CCDC39, CCDC93, OSBPL7, CYBRD1, TF,
PYCR3, DNASE2, PPP1R3E, MYL11, HSD17B3, RFLNA, FUCA1, UGP2, PDSS1, LAX1, MUCL1, PCMTD1, HR, CPA6, SNX24, ABHD2, LARP1B, GPLD1, IBA57, LTB4R2, HS3ST2, SLC12A1, FBLN1, BARX1, BPNT1,
KIF17, TNNC2, CD276, NPPA, COLEC12, THYN1, RBM23, NTM, SLC7A1, IFI44L, LGR6, GDF1, HOXC8, SHMT1, IL17D, HMGXB4, STAT5A, BHLHE41, MT1H, NDUFA10, STRA6, CIMAP3, RFXAP, PHKA2, CNOT11,
ETFB, RMND5A, PABPC3, TM2D1, TMEM215, RNASE11, ST14, UBR3, KLHDC3, APBA2, TRPC7, TSC2, DNAH1, FAR1, PCDHGA9, CLTA, ZFP69B, SLC38A2, MT1G, SIGMAR1, ASCL5, LIN9, NEU1, SLC25A10, CYP2S1,
FYTTD1, PTCRA, WHAMM, CCNB2, TUB, SLC38A7, LOXL1, PLAUR, GCSH, TMEM143, POTED, PRR15L, GSTA3, SCN3B, FKBP11, OSBPL6, RABIF, OR1Q1, ATP5PF, PCED1B, MYH3, EIF2AK4, NDUFA1, TSC22D4, COA6,
WASHC3, SKAP1, PGP, LRRC34, TUBA3C, LBX2, OR10C1, FGD1, AP2B1, SUCLA2, KDSR, HOXD11, CTSV, NLGN3, LKAAEAR1, CEP72, GZMH, NUP35, IGF2BP2, NDUFAF4, ARHGEF38, TIMMDC1, PIP4P2, LMOD1, ELOVL1,
SNURF, NDUFA9, CYS1, AMMECR1L, BTBD9, UNC5C, TLR7, MCEE, ZCCHC13, POLG2, ATOSA, CYB5B, CYB5R4, ZNF697, CXCL16, REC8, SPOCK1, FFAR4, GTPBP10, TRUB2, GPRC5A, MXRA7, PLXNA4, GRB10, CEP55,
LRSAM1, PDS5A, TSNAXIP1, SLC7A5, ZSCAN10, TMEM63C, FLYWCH2, DNAJA2, ZNF121, ATP13A1, ZNF606, RNASE3, NDUFV1, ERAL1, SCAF4, PSG4, CDX2, CCDC6, SEPHS1, LCMT2, H4C7, SPAG4, OAF, MRPS28, TUBG2,
OR8B2, ELK1, GREM1, PCSK5, MRPL22, RASSF8, AP1S3, MRPS2, MTERF4, ZPBP2, TMEM185B, UBQLN2, ISCA1, ZBTB7A, SOCS6, TNFSF9, C1QTNF4, PAK5, GAREM2, MRPL40, NDUFS7, ICAM3

Gene set: MORCPR
Lung Adenocarcinoma cell line (Cancer Dependency Map)
Link: https://depmap.org/portal/cell_line/ACH-000851
